Organism: Schizosaccharomyces pombe
Source: PomBase single-locus phenotype annotations

Genes whose perturbation gives this phenotype (2):
- lsd1 (histone demethylase SWIRM1): lsd1delta (deletion, gel electrophoresis) PMID:23260662; lsd1-W891A (amino_acid_mutation, Not assayed or wild type, gel electrophoresis) PMID:23260662
- mrc1 (claspin): mrc1delta (deletion, gel electrophoresis) PMID:26201080

Phenotype: decreased replication fork arrest at rDNA repeats
A cellular process phenotype observed in the vegetative growth phase of the life cycle in which replication fork arrest at abnormal replication fork arrest at sites within the eukaryotic rDNA repeat spacer occurs to a lower extent than normal.
Identifier: FYPO:0003090
Synonyms: decreased replication fork arrest at rDNA repeats during vegetative growth; decreased replication fork arrest at ribosomal DNA repeats; reduced replication fork arrest at rDNA repeats
Parent terms: is a abnormal replication fork arrest at rDNA repeats
